Gene set: PMC8564895-jciinsight-6-132335-s029.xlsx-pH19 sPIF DM CpGs-Unnamed 6 DMPK
Species: Homo sapiens
Database: Enrichr library Rummagene kinases
Study: PMC8564895
Set type: gene sets mined from supplementary tables of open-access papers
Resource: https://rummagene.com/

Genes (1019):
FOXD4L6 VWA5B2 TTPA EVX1 PRKAR1A CACNA1B PGGHG TRIM26 ADAP1 SLC17A1 DDX39B HIP1 ADAMTS14 WNT10A ACOT7 RFX2 SLC2A4 GLIS1 LONRF2 PIMREG CDK5R1 LUC7L CRH TENM2 MMP24
MYO9B TECPR1 MAML1 SLC12A7 CCNQ PITPNM3 PLPPR2 OTOG OAZ1 ITGAL TMEM175 C2CD4B PRKCB LTO1 METTL27 COL11A2 LINGO4 SALL4 TRIM49C PDGFB ARID4B KCNK15 VAX1 ROPN1 BPIFB4
TBC1D16 TRIM64 SLC25A27 KCNA7 EEF1A2 CDHR5 SDK1 L3MBTL1 CRACDL SERPINA11 SLC16A14 S1PR3 RUNDC3B ZNF365 CIT EFCC1 ARAP2 TRIM77 AP3M2 CPXM2 TECTB LCK CROCC RASGEF1B OBSL1
TNXB CLIP2 MVB12A HELZ2 TPD52L1 GDF10 PSD2 FOXS1 TNFRSF10C TRIM51G SHFL ARID1B CEACAM7 KANSL3 ZC3H12D PTGES3L-AARSD1 SMAGP TRIM49 REM1 HK3 KCNIP1 TWIST1 TMEM235 SHROOM1 GAS7
PDLIM2 DCBLD1 SLC35F1 POU2AF3 SPDYE4 GPR12 MMP9 SEZ6L2 ID4 IDUA ERGIC3 FOXD4L1 KLHL18 CCDC85A DRD5 TNXA PCBP3 NR2F1 PATE4 PRR30 LRRK1 EHD2 RASSF6 PDLIM1 RIPK4
FZD7 GALNT14 RPP25 RGS20 CD177 WFDC1 BSX SKI TRAPPC9 PRTN3 SMARCA2 NKX2-2 ARHGDIG MUC17 NPM2 KCNA10 KCNB2 FTCD GPR173 CFAP20DC FBXO39 ST6GALNAC1 TST INSM2 SZT2
LRRC36 MAFA GTPBP3 FNDC7 ARTN KDM4B CDCP1 CCDC74B CCN2 ZNF768 CYBC1 SIGLEC16 OLFM1 ACAA1 DLL1 CSPG5 LILRB1 EPHA10 TBC1D30 PAPLN CDH8 NOTCH1 CAMTA1 ALKBH7 RARG
KLF14 NR5A1 TMEM184A UMODL1 TSHZ3 SPEF1 TCTN1 HOXC13 ANO2 DNMT3L ZCCHC14 GUCY2D DIXDC1 HUNK CHP2 ILDR1 TM9SF2 OTUD1 MYORG CEP250 CYP11A1 SEMA3B EEF2 HNF4A SLC24A3
PER1 ARHGDIB LRRC45 GAA ALDH4A1 AARSD1 TPPP ENTPD1 MAD1L1 AKR1B15 BFSP2 CCDC125 CCZ1 EGR3 CRISPLD2 PRKCG LRRC26 SATB1 RETREG1 DSP UBE3B DNAH10 COMMD6 KIF26A UPP1
ECE2 MAP3K8 ZDHHC11 SPAG16 CCDC74A LPIN3 PIM1 COL9A3 PSG1 TNK1 DRAXIN CD8A KIAA1549L HS3ST4 EVA1C GAL GNAS CAMKK1 FGF22 ZNF518B LRRC73 PKHD1 SNAPC5 USP35 AGAP1
CABP1 ASIC1 MYO7A ANTKMT POU4F3 FUT4 MAF FOXD4L4 GLT1D1 TROAP TXNDC12 IFITM5 B4GALNT4 GPR179 DUOX2 HAPLN2 SLC8B1 PNPLA7 TNFRSF10D MAGEL2 ADRA2B DHX58 TSPEAR LMO1 P2RY1
SCUBE1 KCNQ3 HOXA9 OSBP2 ACTL10 RGS9BP TRPM2 VWA2 MYO5B SLC36A2 TRIM8 JPH3 SHH TMEM161A RTN4RL2 PPP1R3B TMEM181 LILRA2 RNF208 ABCC12 PSG6 CD248 ASXL1 GCK RPUSD1
INO80E MT1X COL6A2 CLDN14 CLIC6 PF4V1 HES3 NKX2-8 FZD10 GPR150 PERM1 IGDCC3 PPP1R3G SRMS ZNF251 GABRA5 PENK DNAH2 KCNK10 ABLIM2 TBC1D9 PTCHD4 BHLHE23 RASGRF1 EN1
ASCL1 KCNQ4 APEX2 SEMA5B SPRN TMEM151A ALKAL1 HOXA10 RAX PCSK9 VWCE LGALS3BP ZNF362 RAC3 CTNNA2 ATP8A2 ATG2A IL17C KIF7 ALPL C3 EPHB4 TTLL13 SMARCA4 ICAM4
POU3F4 PDE4C FOXD4L5 TPBG SLC6A7 RXRA BCL6 DNAJA4 IL20RA CA10 ACTL9 HOXC11 PRX LAYN F3 SCTR UBN1 TCF25 HNRNPH1 CYP2W1 ZNF423 LILRA3 AGRN DPEP1 PIP4P1
SLC25A52 NANOS3 ATP12A PLSCR3 PRSS21 PRSS56 POFUT4 LSP1 PARP12 ARRDC4 DMRT2 GJB2 BRPF1 ROBO2 PLAGL2 PITX1 IRF4 SIGIRR MRGPRE RP1 PTPRN2 WEE1 MESP2 DST CHST9
KCNN1 PLEKHB2 DMRTA2 TMEM154 GATA5 ACTN3 NEDD4L CYP26A1 PIM3 OR2Z1 ZIK1 RASGRP2 KCNH6 ITGA6 TSPOAP1 UNC45B SPSB2 DAGLA PFKFB2 PSMB1 PKDCC THBD STXBP2 GRIN3B BTNL9
LRTM2 LIF COX6B2 GASK1A STC2 LTK KRT82 CACNA2D2 CLDN17 SLCO1A2 PRKCE IGSF3 RNF44 ADAMTS4 FAM184A RIPOR1 BICRA AKR1B10 GRIK3 ZNF346 GABRB1 GPR27 IRF2BPL SLC37A1 RTL5
EPS8L1 MAFG CYP11B2 SLC9B1 PPCS RPL6 TP53INP2 CACNG3 TEP1 FSCN2 UGT3A2 PSG4 CYP11B1 GPR157 FOS CACNG2 MAST2 SBK2 TNFRSF10B JPH4 LRRN4 FNDC1 TRIM49D2 LILRB5 BCAN
TESC UBQLN3 BRD4 APLP2 NIT2 TLCD3B NLRP1 PSG8 CDHR2 TBXAS1 TRIM47 CHRNB4 GCGR ESPN TNNT3 GCM2 DPP6 ZDHHC11B FHIP1B FBXO2 RBPMS2 ITPRID1 PDE4DIP HSPA1A CNTNAP1
RSPO3 STUB1 DGKI EIF4ENIF1 AHRR SIGLEC10 HS6ST1 ZNF703 TIMM50 KLF17 BEST1 PLPPR4 MOV10 HAVCR2 IRX4 RFXANK BHLHE22 RANBP9 TFAP2B SLC6A17 BMP8B PAX5 CCDC188 MKX HOXB4
LRP1B PHYHIP CCZ1B CHST2 RFX1 SP8 UBXN10 PLEKHA7 WNT7B SMTNL2 ARRB2 SSR2 CLMP LIMS2 TRIM64B LILRA6 RER1 LRP3 HNF4G LARGE2 MCM7 BMP8A INSM1 HSPB2 PTH1R
PPM1E AJM1 DENND1B USP38 SETD2 MAGI2 BMX HES2 GRAMD1B CHGB IGLON5 CARMIL2 PSG3 ZFP90 ARNT2 CCDC137 DOK7 NKX1-2 KCNN2 ATXN7L3 ROBO3 GPR139 LILRA4 INO80 DDX25
BMP7 MLLT6 ENPP7 DBX2 ADM2 RHOB KRT84 CFAP43 LRRC14 TJP3 ILF3 ADAMTSL2 ZNF707 HOXA4 ISL2 INPP5D SALL1 TRMU FLT4 HAAO TNNI1 HRNR ISLR2 TRIP13 ALDH1A2
SHISA7 ASB2 MROH6 DLX1 ALOX15B DNAH17 LRRC43 DLG4 HAND2 LRAT MRPL23 RIMBP2 CAMSAP3 WNK4 SLC7A8 PLEKHA6 NTSR1 KLHL26 CAMK2N2 DISP3 GLB1L3 PPP1R13L FGF19 KLC4 RETN
GLTPD2 LY6K MUC16 CD22 NFASC PPP2R5B ITPRIP DNAJB8 PPP2R2C ARC PPM1J TMPRSS2 RHPN2 ABLIM1 GP5 ERF NFRKB CACNA1A SOWAHC FAAP100 NALF2 MOSPD3 ACSS2 SPHKAP MTSS1
SLC26A1 LMF1 PDK4 DUSP15 SCN4A RP1L1 MUC5B TRIM49B SNX22 LFNG TRIL LYPD4 HSH2D ARHGEF26 BMAL2 UROC1 GRIP1 CEACAM1 TUT1 RUSC1 ROPN1B PRR18 JAK3 AP1G2 TLNRD1
SETBP1 SP6 MAP7 CCNA1 SLC45A1 HSD17B12 FOXL2 QSOX1 HTRA2 PLSCR4 ACTRT2 GIMAP8 TMEM132D DLL3 ARPC5 F2RL3 NUP210 SLCO4A1 FOXO3 ZSCAN18 USP36 SRRM4 PAK6 F13A1 ACACB
CRYBG1 RYR3 RPL13A SOX14 ADD2 SART1 CBLN1 NAV2 AHR PPL IZUMO2 KCNJ13 PSG7 ESRP2 LSG1 PHACTR4 UNKL GPR37 IGFN1 UPF1 CEACAM5 ANO7 TRIM43B TMEM120B FAT2
FBLN2 MYO10 MNX1 DCHS1 CDS1 TRPM4 GATA4 TRIM62 PRRT1 CNKSR1 LILRA1 OTP CA8 CATSPER1 SLC4A1AP SLC1A6 NHLH2 ADGRA1 FMNL1 ACD NFIX EPS8L2 NUDT11 TLL2 CFAP73
TSPYL5 PRR15 RNF223 WNK2 CTCFL PRDM15 PRR35 GIPC2 AQP12B MST1R GRIN1 PTGFRN PCDH17 PHRF1 COL16A1 BUB1B-PAK6 NEURL3 MARK1 EPHA6 LAMA3 B4GALNT2 LACTB2 TTC22 SYT4 FOXD4
MPP4 ACTR6 SOX8 LYNX1-SLURP2 LMNTD2 CPA6 COL5A3 CARD11 PIEZO2 TUB NHSL3 CUL1 ENTPD8 RGCC KRT12 CALD1 GRB14 SIM2 TAFA5 LILRB2 HDAC5 THBS2 PCDH8 AOC3 REM2
LAMP3 ERICH6 TKTL1 UGT3A1 TRIM67 NEUROD2 EVX2 TMEM102 ASAP2 NRP1 PSG9 GDF6 OBSCN CCM2L FPGS CCDC71L CACNA1G GLUL HOXB13 PCDHGB1 CFAP74 AGAP2 MEP1A SRA1 NOD1
ORAI3 AHCY TRANK1 CHRNB1 OLFML1 DIP2A CACNA2D4 ALDH1L1 GPR39 SELENOS CSMD3 KCNA2 SARDH MYH7B HOXB9 SNX18 ERG SYT15B GALNT17 LRATD1 RELN RHPN2P1 LRFN2 EFCAB6 FRMD4B
CHRNA2 ANO5 NOL4 MAFB GRIN2C LIPE SMCR8 VIL1 TUBB3 CACNG8 NGEF VSX2 GJC3 PODNL1 RREB1 CEBPE COX19 DUSP14 FEM1A DENND1C OVOL2 SYT15 SBF1 CEACAM21 PCNT
HABP2 HNF1B ANO8 PLXNC1 LGALS4 TBX2 PKLR CHD3 NTN1 HERC6 ARHGEF3 MT2A RHBG ARID3C PRRG4 FOXB1 AQP12A UQCRFS1 CDK5R2 COL23A1 CHD5 RNF180 CHRNA4 CPT1C MGAM
CACNA1I TNFRSF10A PCDHGA8 SDC2 PCSK4 PIWIL4 FOXD4L3 PF4 CSPG4 GATA2 ABCG4 CHRM2 FOXF1 TDRD9 UNCX CEACAM6 SLC4A8 MORN1 TCF3 HCN4 TERT LAD1 EFNA2 PLEKHM1 VWC2
TCERG1L FKBP2 NSG1 PHYH GARIN5A KRT71 KCNA3 AMER2 IFFO1 TAOK2 ITPR3 DBX1 FAS PAX2 ADGRB1 LYNX1 TPBGL CACNA2D3 ZC2HC1C TBX21 DLG2 TLX1 GLB1L2 RWDD2A TNNC2
SH2D6 SIX3 MXRA7 CACNA1E FOXN1 TRIM43 NRIP2 SHISA9 NPTX1 ABR PRR7 ATP8B3 STAC3 SLC25A51 ZFP64 FHL1 TRIM49D1 PLXNA4 NUDT10 KCTD8 KLRG2 VSTM2B FIGNL2 CELSR2 SPNS1
STMN3 PTCHD1 PGRMC2 FHL2 ELAVL3 CIDEA GJA8 TUBB4A ALDH3B2 IQSEC3 PSD IRS2 FURIN TRIM64C ACAP1 KRT5 ZNF688 FAM43B HEG1 TRIM51 EPPK1 KRT19 NRXN3 SIGLEC11 TEAD4
TMEM150B MLXIPL CCDC177 FAM3D CYTH1 ENG TCL1A SYNPO MPO RGS3 PER3 SLIT3 EVC GALNT12 GFOD1 MUC2 UQCRFS1P1 RPH3A CDC42BPG
